microRNA set: GO0070295 renal water absorption
Species: Rattus norvegicus
Database: miEAA, miRWalk GO mature

microRNAs (6):
- rno-miR-100-5p
- rno-miR-223-3p
- rno-miR-30a-3p
- rno-miR-383-5p
- rno-miR-99a-5p
- rno-miR-99b-5p
